Organism: Drosophila melanogaster
Source: Gene Ontology annotations
Aspect: biological process
Evidence codes: IBA biological aspect of ancestor; IEA electronic annotation

Genes annotated directly: involved in, IBA (7):
- Ccz1 (Caffeine, calcium, zinc sensitivity 1)
- ema (endosomal maturation defective)
- lt (light)
- VhaAC39-1
- VhaAC39-2
- Vps16B
- Vps51

Genes annotated directly: involved in, IEA (9):
CG5498 Chmp1 CHMP2B Ndfip shrb Vps2 Vps20 Vps24 Vps60

Further genes annotated to more specific terms (54):
AP-1mu, AP-2mu, Arl8, Atg6, Bulli, car, CG14969, CG2224, ClC-b, Cln3, cm, comm, comt, Ctns, dor, fab1, g, Hrs, Lerp, lsn, Mon1, mon2, mop, Mvb12, or,
p, Pi3K59F, Rab7, rush, scat, Snapin, Snx16, spin, Stam, Su(dx), Syx16, TSG101, Uvrag, Vamp7, Vps11, Vps13, Vps13B, Vps15, Vps16A, Vps25, Vps28, Vps36, Vps37B, Vps4, Vps52,
Vps8, Vsp37A, Vta1, Vti1a

GO term: vacuolar transport
The directed movement of substances into, out of or within a vacuole.
Identifier: GO:0007034
Parent terms: is a intracellular transport
Child terms with annotated genes: protein targeting to vacuole (17); Golgi to vacuole transport (11); lysosomal transport (30); late endosome to vacuole transport (27)
